Gene set: Acute myeloblastic leukemia type 5
Species: Homo sapiens
Database: Enrichr library Rare Diseases GeneRIF Gene Lists
Set type: genes associated with a disease
Resource: https://www.ncbi.nlm.nih.gov/gene/about-generif

Genes (209):
ABCB1, ABCC11, ACE, AKT1, ALOX5, ANGPT2, ANXA2, ASXL1, ASXL2, BAALC, BCL2, BEX2, BIRC5, BLM, BLTP2, BRAF, BRD4, CADM1, CALR, CAMK2G, CAMLG, CARM1, CASP8, CAV1, CBL,
CBLB, CD2, CD200R1, CD28, CD33, CD34, CDC25A, CDK6, CDKN1A, CDKN1B, CEBPA, CEBPE, CFLAR, CLC, CLEC12A, CLEC5A, CLEC7A, CLECL1, CSF1R, CSF2, CSF3R, CTSG, CXCR4, CYP1A1, CYP2B6,
CYP2D6, CYP3A4, CYP3A5, DAPK1, DCK, DDX41, DEK, DNMT3A, DOT1L, E2F1, EGR1, ELOB, ELOC, EP300, ERG, FCER1A, FGFR1, FGFR2, FIS1, FLT3, FPGS, FUT4, GATA1, GATA2, GLS,
GRN, GSTM1, GSTP1, GSTT1, HAVCR2, HBE1, HK3, HLA-G, HOXA4, HOXA9, HOXB2, HRAS, HTR1B, IDH1, IDH2, IGF1R, IGFBP7, IKZF1, IL2RA, IL3RA, ITPR2, JAK2, KAT5, KIT, KITLG,
KLF5, KMT2A, KMT2E, KRAS, KSR1, KSR2, LAIR1, LCN2, LIPG, LYN, LYZ, MAP3K8, MAPK14, MAPK7, MCL1, MDM2, MDM4, MECOM, MEIS1, MIR155, MIR34A, MIRLET7A3, MIXL1, MLLT10, MMP2,
MMP9, MN1, MPL, MPO, MTHFR, MTSS1, MUC1, MYBL2, MYC, NAT2, NF1, NFE2, NPM1, NQO1, NRAS, NSD1, NUP214, NUP98, P2RY8, PDCD7, PIK3CA, PIP4K2A, PLAGL2, PLAUR, PLCB2,
PML, PTPN11, PTPRD, RAD51, RARA, RDH11, RGS2, RIGI, RIPK3, RMI1, RPL11, RUNX1, RUNX1T1, RUNX2, RXRA, S100A10, SEPTIN9, SET, SF3B1, SFRP2, SH2B3, SH3BP2, SIRT1, SIRT5, SLC29A1,
SLC2A1, SMC3, SMPD1, SPI1, SPRED1, SRSF2, STAG1, STAG2, STAT5B, TAL1, TERT, TET2, TGFB2, TGFBR1, TIMP3, TLR2, TNFSF10, TOP1, TOP2A, TOP2B, TOP3A, TP53, TP73, TRADD, TRIB1,
U2AF1, UNCX, VEGFC, WT1, XPC, XPO1, XRCC3, ZBTB16, ZRSR2
